Organism: Drosophila melanogaster
Source: Alliance of Genome Resources disease annotations
Evidence codes: IEA electronic annotation

Associated genes (1):
- CG17883 (uncharacterized protein): implicated via orthology, IEA based on TBC1D20 (Hsa), Tbc1d20 (Mmu)

Disease: Warburg micro syndrome 4
A Warburg micro syndrome that has material basis in autosomal recessive inheritance of homozygous or compound heterozygous mutation in the TBC1D20 gene on chromosome 20p13.
Identifier: DOID:0110719
Synonyms: micro syndrome 4; WARBM4
Parent terms: is a Warburg micro syndrome
